Pathway: thyroid hormone metabolism I (via deiodination)
Species: Homo sapiens
Database: HumanCyc, ConsensusPathDB

Genes (3):
DIO1 DIO2 DIO3
